Organism: Homo sapiens
Source: GenCC gene-disease validity submissions

Genes (1):
- ALX4 (ALX homeobox 4): moderate (autosomal recessive, Ambry Genetics); strong (autosomal recessive, Labcorp Genetics (formerly Invitae)) PMID:9374397 PMID:9636085; supportive (autosomal recessive, Orphanet) PMID:23401352; definitive (autosomal recessive, G2P); 2 more

Disease: frontonasal dysplasia with alopecia and genital anomaly
Identifier: MONDO:0013268
